Organism: Aspergillus nidulans FGSC A4
Source: Gene Ontology annotations
Aspect: molecular function
Evidence codes: IBA biological aspect of ancestor

Genes annotated directly (1):
- ANIA_10780: enables, IBA

GO term: phosphatidylinositol-3,4,5-trisphosphate 3-phosphatase activity
Catalysis of the reaction: phosphatidylinositol-3,4,5-trisphosphate + H2O = phosphatidylinositol-4,5-bisphosphate + phosphate.
Identifier: GO:0016314
Synonyms: PI(3)P 3-phosphatase activity; PI(3,4,5)P3 3-phosphatase activity; PtdIns(3,4,5)P3 3-phosphatase activity
Parent terms: is a phosphatidylinositol trisphosphate phosphatase activity
